Organism: Homo sapiens
Source: DGIdb

Targets (5):
- CACNA1D (calcium voltage-gated channel subunit alpha1 D): blocker; ChEMBL
- CACNA1C (calcium voltage-gated channel subunit alpha1 C): blocker; ChEMBL
- CACNA1F (calcium voltage-gated channel subunit alpha1 F): blocker; ChEMBL
- AR (androgen receptor): DTC
- CACNA1S (calcium voltage-gated channel subunit alpha1 S): blocker; ChEMBL

Compound: NILVADIPINE
